TLX3 (T cell leukemia homeobox 3)
Homo sapiens, ChEA3 tissue library, all tissues

Content: genes co-expressed with the factor in samples of this tissue

Co-expressed genes (300):
C11orf91, MVK, RP11-768G7.1, AC018804.6, HMX1, MRPS12, AVPR1B, LEFTY1, TXNL4A, CHCHD10, EVI5L, KRT18P52, TGM7, COPRS, INSL5, TBX1, MANEAL, CDKN2A, PSENEN, SHISA7, ZNF503, MARK4, COMTD1, SLPI, RAC3,
ADAMTS8, SAMD11, BASP1P1, HES4, RPL27, KLK8, RP11-49P4.7, ADCK2, PNMA6A, DCXR, RTN4RL2, RASD1, IFT27, TFAP2B, NXPH4, UBE2M, ECI1, TMEM132E, SENP3, LRRC61, RP11-267J23.4, CDT1, SPOUT1, ZMYND19, CDC34,
SDHAF1, TMEM250, VIRMA, SSBP4, TAF10, FXR2, FOXC1, ZNF516, RHBDL2, GALK1, FNDC10, RP11-530N7.2, GADD45GIP1, ZBTB9, NEUROG1, PTOV1, SRM, ATP6V0C, RP1-292B18.1, AURKAIP1, CSNK1E, IER5L, EFNB1, HSPBP1, EPHA8,
SF3A2, ZNF703, BASP1, FOXO6, ZNF580, CBLN1, NPDC1, CCDC106, CLPP, SLC25A1, VTCN1, PRR7, MFSD6L, PRMT7, MYT1, FGD1, NKX2-5, ANKRD16, ADAMTS13, ADGRL1, C19orf12, RNF187, RP4-756H11.5, ISL2, MZT2B,
DDX54, CBX8, NKX2-8, MEX3A, MAB21L2, CGREF1, CKB, H2AX, LRP3, USP42, TMEM223, NUMBL, ZNF205, TRAPPC5, ZNF784, UBE2S, IRX5, FDX2, GATD3, SLC25A10, POU4F1, SLC33A2, TMEM35A, SLC2A4RG, H1-10,
PRSS55, TCEA2, CTU1, DUS1L, TRIP6, ALYREF, CIB2, NYAP1, ARHGAP33, ZNF268, CELF6, NUDT14, INAFM1, ELP5, PKN3, PHAF1, RPRM, RP11-11M20.2, ONECUT2, CBY2, GIPC1, RNF126, TFAP2A, NELFB, FAM171A2,
NT5C3B, FSCN3, NAA10, DNPH1, KCNQ2, RBM42, DEFB1, CTDNEP1, H2AC25, SAMD1, CYP51A1P3, ZNF358, ZNF787, CAMK2N2, CCHCR1, MXD4, HOXD13, SIX2, RP11-40C6.2, TSR3, BARX1, ANKRD13B, GPS1, SH2B2, DNAJC30,
TST, PSMD8, CTXN1, UFSP1, UGT3A1, RHOV, TMEM201, PITX1, MTA1, FBRSL1, PRPF19, MRPL12, ULK1, ZGLP1, HMG20B, C19orf47, STRA13, NPM3, RPL7L1, PEG10, PTMS, MAZ, CDK16, CTB-50L17.10, CRTC1,
LRFN1, RP11-1099M24.7, AC009299.5, ZSCAN18, CHST8, CELF3, PPP2R5B, FZD9, PPP1R10, SNF8, KLHDC10, TLE2, MCAT, GPR78, SMO, MBD3, B4GALT7, UBXN1, SKOR1, E2F1, NT5DC2, DVL1, IRF2BP1, HOXC4, SMARCD1,
GNAT2, ADAM11, PPP1R35, JAG2, ZKSCAN5, PROSER2, SDSL, MRPL4, NKX2-4, NHLH1, MEIS3, JMJD8, ZNF428, SBK1, CLN6, CACNA2D1, ADRA2C, FBXL19, NPAS1, RPUSD1, XKR7, DHX30, NMNAT2, GAL, PODXL2,
THBS3, SPINDOC, ARVCF, C1QL4, NRTN, EIF5A, ZNF282, PIK3R2, NRN1, RAB11B, MNX1, HSD17B10, GFER, NKD2, PCBP4, VHL, CENPV, TOMM40, ZNF598, PPP1R14B, HOXA11, RP11-164H5.1, NKX6-3, TLCD1, NDUFS8,
RP4-682E18.1, ABCB6, TOB2, TIMM50, KCTD17, LRRC41, TMEM121, DLG3, HOXD11, RNF40, WDR18, PHF21B, TBC1D22A, RPL23A, PAFAH1B3, MZT2A, TOMM20L, CSNK1G2, GPSM1, RPL10, PDXP, MDGA1, ZNF653, MTF2, RP11-510I21.1
